Organism: Homo sapiens
Source: Enrichr library Virus-Host PPI P-HIPSTer 2020
Set type: human proteins that interact, or are predicted to interact, with a virus or viral protein
Resource: http://phipster.org/

Genes (16):
ATM, SRC, HSPA4, STAT3, BAG3, GRB2, EP300, FN1, ESR1, ELAVL1, TERF2, TERF1, VCAM1, VHL, ARHGEF4, STAT1

Gene set: Hepatitis C virus genotype 6 NS2 protein
